Organism: Rattus norvegicus
Source: Gene Ontology annotations
Aspect: biological process
Evidence codes: IBA biological aspect of ancestor; ISO sequence orthology

Genes annotated directly (4):
- Haspin (histone H3 associated protein kinase): involved in, ISO
- Sgo1 (shugoshin 1): involved in, IBA
- Pttg1 (PTTG1 regulator of sister chromatid separation, securin): acts upstream of or within, ISO | involved in, IBA
- Sgo2 (shugoshin 2): involved in, IBA

Genes annotated directly: acts upstream of or within, ISO (4):
Espl1 Meikin Mlh1 Plk1

Further genes annotated to more specific terms (70):
Ago4, Ankrd31, Atm, Bag6, Bend2, Brca2, Brip1, C14h1orf146, Ccnb1ip1, Ccne1, Ccne2, Cep63, Cpeb1, Dmc1, Ehmt2, Fancd2, Fbxo47, Fmn2, Hormad1, Hormad2, Iho1, Kash5, Mael, Majin, Mcmdc2,
Mei1, Mei4, Meiob, Meioc, Mlh3, Mnd1, Morc2b, Mre11, Msh4, Msh5, Ndc1, Prdm9, Psmc3ip, Rad21l1, Rec8, Rnf212, Rnf212b, Shoc1, Sirt7, Six6os1, Skp1, Spata22, Spdya, Spidr, Spo11,
Stag3, Sun1, Syce1, Syce1l, Syce2, Syce3, Sycp1, Sycp3, Syde1, Terb1, Terb2, Terf1, Tex11, Tex12, Tex15, Trip13, Ube2b, Wapl, Zcwpw1, Zwint

GO term: homologous chromosome segregation
The cell cycle process in which replicated homologous chromosomes are organized and then physically separated and apportioned to two sets during the first division of the meiotic cell cycle. Each replicated chromosome, composed of two sister chromatids, aligns at the cell equator, paired with its homologous partner; this pairing off, referred to as synapsis, permits genetic recombination. One homolog (both sister chromatids) of each morphologic type goes into each of the resulting chromosome sets.
Identifier: GO:0045143
Synonyms: meiosis I, chromosome segregation
Parent terms: is a meiotic chromosome segregation; part of meiosis I
Child terms with annotated genes: homologous chromosome pairing at meiosis (63); meiotic metaphase I homologous chromosome alignment (3); homologous chromosome movement towards spindle pole in meiosis I anaphase (1); chromosome localization to nuclear envelope involved in homologous chromosome segregation (15)
